# nephrotic syndrome type 24

Organism: Homo sapiens
Source: Rat Genome Database disease ontology annotations
Evidence codes: IAGP association of genotype and phenotype

A familial nephrotic syndrome characterized by onset of proteinuria and hypoalbuminemia in early childhood, although onset in the second decade has been reported. that has material basis in homozygous or compound heterozygous mutation in the DAAM2 gene on chromosome 6p21.

Genes annotated directly (1):
- DAAM2 (dishevelled associated activator of morphogenesis 2): IAGP from ClinVar; IAGP from OMIM; IAGP from ClinVar PMID:25741868; 2 more

Identifier: DOID:0061194
Synonyms: DAAM2-RELATED CONDITION; NPHS24
Parent terms: is a autosomal recessive disease; is a familial nephrotic syndrome
